microRNA set: NONHSAG011659
Species: Homo sapiens
Database: miEAA, NPInter mature

microRNAs (29):
hsa-miR-6884-5p hsa-miR-409-5p hsa-miR-296-3p hsa-miR-3681-3p hsa-miR-4735-5p hsa-miR-27b-3p hsa-miR-493-5p hsa-miR-494-3p hsa-miR-188-3p hsa-miR-216a-3p hsa-miR-4319 hsa-miR-412-3p hsa-miR-125b-5p hsa-miR-18b-5p hsa-miR-204-3p hsa-miR-144-3p hsa-miR-211-3p hsa-miR-224-5p hsa-miR-138-2-3p hsa-miR-542-3p hsa-miR-18a-3p hsa-miR-489-3p hsa-miR-668-3p hsa-miR-6866-3p hsa-miR-299-3p
hsa-miR-874-3p hsa-miR-376c-3p hsa-miR-125a-3p hsa-miR-431-5p
